Transcription factor: ZNF277 (zinc finger protein 277)
Species: Homo sapiens
Database: ChEA3 tissue library, urinary
Content: genes co-expressed with the factor in samples of this tissue

Co-expressed genes (300):
ZNF586, USP31, ZNF846, DCLRE1C, RP11-1023L17.1, SLC30A7, ZNF321P, ACOXL, ERCC4, ZNF587B, TULP4, ZNF652, GDPGP1, GPATCH2, ZNF333, GS1-165B14.2, LRRC37A, GANC, SMG1P1, ZNF808, WDR74, SPDYE5, ZNF440, POLR2J2, DIP2C-AS1,
LIMD1, TAOK1, TANC2, USP3, FDPSP7, RSRC1, HSD17B2, IPO5P1, BCDIN3D, MTERF1, SPDYE3, ZNF708, TMC7, TAF1, AVL9, ZNF564, VDAC1P8, HLA-DQA1, RP11-124L9.1, PSMD10P1, DTWD1, ZNF561, SMG1, ZNF552, INTS6,
CACNB2, OMG, CTD-2553L13.7, CSKMT, ZNF562, EMP2, MARK3P1, CRIPTOP5, RP11-22B10.3, RP11-507K12.1, POLR1HASP, MCTP2, LONP2, YRDCP1, RWDD4P1, RP11-705C15.2, ZNF66, CDC42EP3P1, ZNF611, CYP4F12, ICA1, ZNF442, BROX, TTC39C, SLX4IP,
TTC6, SPDYE8, RP1-315G1.1, ZNF417, RP11-252A24.2, RPL31P58, CDKL1, ACTR3C, BNIP3P42, RNASEH2B, RP11-255H23.2, SPDYE2, PFN1P2, ZNF493, TRIM13, ZNF816, RP11-93O17.2, PGBD4, FBXL13, DLEU1, ZNF439, RP11-556O9.4, RP11-123C21.2, AC006116.20, GPATCH2L,
ZNF525, SUGT1, DGKH, ZNF284, AC002543.2, SULT1A1, ZNF600, MMACHC, SMIM8, CCSER1, PGAM1P5, ZNF790, CTB-20D2.1, AP000769.1, FSBP, LMO3, CYP19A1, KRTAP5-7, TSHZ2, LCOR, AC002429.5, HMBOX1, STX17, RP11-332O19.2, PCDHB1,
POC1B, IKZF2, ZNF160, TMEM168, RHD, SMG1P3, ZNF717, NOTCH2NLA, PLCG2, ZNF28, EFR3B, ZNF154, MLYCD, RP11-43P5.1, GS1-124K5.2, REL, RRN3P3, NPAP1, ZNF100, SAMD12, ZNF701, ZNF91, ZNF484, VPS13B, MTHFD2P1,
B4GALNT2, ARAP2, KRABD5, PUS7L, CTD-2062A1.2, AC006461.2, ZNF320, SACK1F, RP11-823P9.3, KNOP1P2, HNRNPA1P14, LRP2BP, RP11-420A21.1, ZNF559-ZNF177, SPDYE10, SIDT1, SPDYE16, ZNF518A, DCUN1D3, TRIM38, VCPIP1, FER1L4, IQANK1, GPR35, HMGN1P14,
KARS1P1, CPEB1, INO80D, RP11-494M8.1, DDX18P5, SETMAR, RNF113B, FNTA, CCDC90B, NUTM2B, CYB5R2, SLC68A2P, ZNF254, ZNF81, SPG11, RP5-1021I20.4, ADAD1P2, RCAN3, CTB-152G17.5, DMAC2L, RPGRIP1, LRRTM2, INSYN2A, LRRN3, MCPH1,
RNF213, GDAP2, ZNF638, BNIP3P8, MKLN1, EVI5, TBX3, RP11-631M21.7, ZNF699, ZNF578, ZNF555, SERINC5, OR5E1P, ZNF345, RUFY2, SLC26A5, GUSBP1, BRAF, RP5-1049G16.4, ABRA, ZNF573, PPM1N, CYP3A5, ESR2, ARID1B,
ZNF33B, SMG1P4, ZNF655, ZNF814, AP004289.1, SPDYE1, SPIN2A, ZNF700, EEF1DP3, ZNF107, FSIP2, ADNP, ST3GAL5, POU5F2, FHAD1, ATAD2B, SPATA31G1, GAPDHP42, CCDC32, TMEM144, ZNF799, NF1, SMG1P5, RABGAP1L, GJA6P,
RP11-124L9.2, ARFGEF3, KATNBL1, ZKSCAN1, ANKRD20A5P, UBN2, SBNO1, BET1, ATOSA, AC004980.7, TIMM23B, LRRC37A3, SLC13A4, DIS3L2, MYOG, TET2, EIF4BP5, OR5P4P, OR5P2, MEAK7, ZNF737, RP11-646I6.3, TMEM107, DR1, ZNF551,
TPM3P9, APOBEC3G, HNRNPRP1, RP11-533K9.3, ZNF546, ZNF280D, ZFP14, ACOT11, EIF4A2, ZNF235, SERAC1, VPS8, ZNF544, ADGB, GSDMB, TIGD1, PIAS2, KMT2C, ZNF680, USP15, SPDYE15, RP11-1023L17.2, USP34, KRR1P1, VPS13D
